# mir-27

Organism: Rattus norvegicus
Source: miEAA, miRBase Family precursor

microRNAs (2):
rno-mir-27b, rno-mir-27a
